# hodgkin lymphoma cell line

Organism: Homo sapiens
Source: Harmonizome dataset TISSUES Text-mining Tissue Protein Expression Evidence Scores
Set type: tissue
Association: protein-tissue associations from automated text-mining of biomedical literature
Measurement: association by text-mining

A disease of the lymph nodes named after the English physician Thomas Hodgkin. (BRENDA Tissue and Enzyme Source Ontology, BTO_0004973)

Genes (121):
MORC4, RIT1, CSNK1G3, TRAF1, CYB5B, GNG7, TNFSF8, PDLIM7, HYLS1, IL9, STAT6, MAP3K14, TRAF5, PAX5, IL9R, LY75, TRAF3, DLEC1, FUT4, RELB, NFKBIA, RELA, SMYD3, KDM5C, CYLD,
PAX2, CD99, CD40LG, HOXB9, CD40, IL18R1, NBPF10, TRAF4, CD79B, IRF4, CSF1R, SSX1, CYSLTR1, TNFRSF8, CD2, CCL5, BCL2L1, TRIB3, IGHV3-30, VPREB1, SEPTIN9, ICAM1, TNXA, TNXB, REL,
ABCC1, CD19, RAD21, LTA4H, CCL17, MIR17, CDKN1A, PRDM1, E2F3, TNFAIP3, GPR15, JUNB, IL13, CD274, TP53, FOXP1, LTA, TNFRSF1A, STAT1, PDCD1, CD58, IL7R, HDAC6, CYBB, S1PR2,
IL18, PRSS1, APPL1, IGHV5-51, FES, FSCN3, RPTOR, TMPRSS15, FSCN2, XIAP, SH2D1A, EBF1, CXCL16, ACP3, MIR21, GLI3, RGMA, CD4, CASP3, GLI2, MGMT, AXIN1, CD70, TNFSF9, CIITA,
JUN, S1PR1, TNF, GZMB, NGFR, TNFSF10, ALLC, CASP7, ANXA5, MRC1, IFNG, SELPLG, CBL, PTPN1, CTLA4, IL3, LYN, TRAF6, CLU, FSCN1, ANG
